Organism: Homo sapiens
Source: miEAA, GO Annotations indirect mature

microRNAs (95):
hsa-miR-6796-3p, hsa-miR-92a-2-5p, hsa-miR-7851-3p, hsa-miR-6787-3p, hsa-miR-4447, hsa-miR-6779-5p, hsa-miR-372-5p, hsa-miR-3188, hsa-miR-1234-3p, hsa-miR-548o-3p, hsa-miR-6791-3p, hsa-miR-149-3p, hsa-miR-3927-3p, hsa-miR-6842-5p, hsa-miR-3689d, hsa-miR-6134, hsa-miR-1323, hsa-miR-6778-3p, hsa-miR-5582-3p, hsa-miR-3689a-3p, hsa-miR-6736-3p, hsa-miR-7106-5p, hsa-let-7b-5p, hsa-miR-6851-5p, hsa-miR-105-5p,
hsa-miR-3689b-3p, hsa-miR-4423-5p, hsa-miR-7107-5p, hsa-miR-3975, hsa-miR-376c-3p, hsa-miR-6722-5p, hsa-miR-4472, hsa-miR-196b-5p, hsa-miR-6751-5p, hsa-miR-485-5p, hsa-miR-3192-5p, hsa-miR-6803-5p, hsa-miR-371b-5p, hsa-miR-3613-3p, hsa-miR-216a-5p, hsa-miR-1273h-5p, hsa-miR-6763-3p, hsa-miR-4728-5p, hsa-miR-6890-3p, hsa-miR-1272, hsa-miR-145-5p, hsa-miR-6836-3p, hsa-miR-4707-5p, hsa-miR-6831-5p, hsa-miR-7853-5p,
hsa-miR-371a-5p, hsa-miR-5001-3p, hsa-miR-5587-3p, hsa-miR-498-5p, hsa-miR-616-5p, hsa-miR-1267, hsa-miR-6829-3p, hsa-miR-2467-5p, hsa-miR-6799-5p, hsa-miR-891b, hsa-miR-34a-5p, hsa-miR-6835-5p, hsa-miR-1304-3p, hsa-miR-7160-5p, hsa-miR-6516-5p, hsa-miR-3929, hsa-miR-6780a-5p, hsa-miR-744-3p, hsa-miR-6883-5p, hsa-miR-6499-3p, hsa-miR-3194-3p, hsa-miR-6785-5p, hsa-miR-490-3p, hsa-miR-671-3p, hsa-miR-4772-3p,
hsa-miR-30b-3p, hsa-miR-6807-5p, hsa-miR-6501-5p, hsa-miR-3119, hsa-miR-455-3p, hsa-miR-6804-5p, hsa-miR-196a-5p, hsa-miR-373-5p, hsa-miR-4537, hsa-miR-302c-5p, hsa-miR-5693, hsa-miR-552-5p, hsa-miR-3689c, hsa-miR-2276-3p, hsa-miR-4478, hsa-miR-7110-5p, hsa-miR-6884-5p, hsa-miR-6752-5p, hsa-miR-4284, hsa-miR-367-5p

microRNA set: deoxyribonuclease inhibitor activity (GO:0060703)
